Organism: Homo sapiens
Source: DisGeNET, all sources
Class: Laboratory Procedure

Score 0.1 to 0.3 (11):
DAB1, F12, GRK6, HABP2, KLKB1, LMAN1, AP3M1, IWS1, CEP95, ANO5, LINC02055

Disease: Cardiac troponin I measurement
UMLS: C0883409
